# fatty acyl-CoA hydrolase activity

Organism: Candidozyma auris
Source: Gene Ontology annotations
Aspect: molecular function
Evidence codes: IEA electronic annotation

Catalysis of the reaction: a fatty acyl-CoA + H2O = a fatty acid + CoA + H+.

Genes annotated directly (2):
- B9J08_003186: enables, IEA
- B9J08_003187: enables, IEA

Identifier: GO:0047617
Synonyms: acyl-CoA thioesterase activity; acyl-CoA thiolesterase activity
Parent terms: is a acyl-CoA hydrolase activity
